Relations of Homo sapiens TRMT10A in MSigDB transcription factor motif sets, through Pathway Commons

TRMT10A has its expression controlled by CEBPA; CEBPB; CREB1; CRX; ELK1; ESRRA; HSF1; MEF2A; NR1H4; OR5I1; REPIN1; RORA; RXRA; SP1.